L3MBTL4 (L3MBTL histone methyl-lysine binding protein 4)
Homo sapiens, ChEA3 tissue library, adipose

Content: genes co-expressed with the factor in samples of this tissue

Co-expressed genes (300):
IL12RB1 C8orf44 ANKAR PTPRT NSUN6 MITF HSPBAP1 RP11-124D2.7 VENTXP4 ZNF85 GAPDHP33 GLIPR1L2 SERINC4 CSTL1 SERPINE3 AL353662.1 ANKMY1 BHLHE22 RPL7AP64 WDR59 POC1B KB-67B5.12 RPL3P8 UTS2 RP11-832N8.1
PARP4P2 GAPDHP2 LUZP2 EIF3LP2 KCNIP4 RP11-804M7.1 SIGLEC7 FGF9 AC010886.2 ASGR1 RP11-110J1.2 RP11-196I18.3 FTLP3 ZSCAN21 C10orf95 ADRA2B BCL2L11 SPP2 OTUD3 ALDH8A1 FOXJ2 CDS2 ZSCAN12P1 KLC3 ZCCHC4
PPBP POU5F2 TESK2 ELMO1 MTA3 HMGN5 HERPUD2 HOXA1 FRMPD1 MTND5P11 EXOC6 ZNF548 RPL6P27 DNAH1 ZNG1B NAPB DCAF10 CTU2 TSNARE1 C17orf107 TOGARAM2 CHRNB2 NUTM2D METTL2B EPC2
C2orf92 ZNF829 FCHSD2 TRIM13 DNTTIP2 CEP57L1 RPL19P14 ZNF571 CIITA DNAJC17 FAM86EP PPP1R21 ZKSCAN4 TRIP4 GREB1 PRR14L GBA1LP RALGAPA1 PIGB RPS6KA1 DHX38 NDUFC2-KCTD14 ZNF518B SNRNP35 CSNK2A3
SUPT20H SP100 ANP32A INO80 KIT CC2D2A CHL1 SYMPK TTC28 PTPN6 ZZEF1 CLBA1 MIEF2 SUV39H2 CRYBB2P1 C3orf70 CEP295 INPP5B DUSP22 TRIM66 PPARGC1B CCDC57 ALG10B WHAMM DMAP1
CYB5R4 BTBD10 SRRM4 RSPH3 RP5-862P8.2 ITGA2B HLA-L RAB3D AHCYL2 SRSF4 ZNF277 TCF4 PDZK1 GPATCH3 ZNF398 PRPF38A CASP2 TUBB1 DNM1P46 FGD4 RPSAP48 ARPIN UBE2Q2P1 PLD1 CENPI
DROSHA P2RY13 RNF152 RAB29 GUCY1A2 ZNF320 EEF1AKMT1 KLHL27 MATK TNKS2 CAST KCNJ5 DNAAF9 ZNF518A ZC2HC1A ASCC1 PELI1 CLEC12A RBM28 POC1B-GALNT4 RNF8 ELP4 CFLAR SELENOK RBM12B
GRAP2 HOXD8 CFAP68 ZNF226 ZNF121 AHR SPECC1 ATP11A NEUROD2 GARNL3 ITSN1 KLF8 SLC37A2 THSD7B GIT2 ZNG1A STARD9 GON4L YOD1 SIK2 RALGAPA2 ASH1L KALRN USP6NL EPB41L5
C12orf76 TACC1 DIP2A EXOC6B LYST NFIB SOX5 DOCK8 SLCO2A1 CCDC144A TPTEP1 RGS6 FMNL2 FBXO48 RANBP10 SCAF8 RBBP6 EPS15 SASH1 IFT22 CTR9 DAPK2 CEP68 TENT5C MRC1
PCF11 FES UNC13D MLXIP SESN1 RIPK1 SETMAR SEMA4D SYK THSD7A CEP112 USP25 TIAM1 UTRN PLEKHM1P1 ELP3 SCAPER MYRIP EBF1 JAK2 VPS13C ZNF655 LVRN PRKD2 YPEL1
PIK3AP1 NCOR1 ANKHD1 TDRD3 LRATD2 RNF150 FAM184B SYNE3 ABCC9 NLK ETV3 SLF2 ARHGAP15 KIAA1217 TSSC2 ARHGAP9 ZNF451 KCTD7 ABCA5 LDLRAD3 COBLL1 RP1-283E3.4 TRIM52 ATXN1 SYNE2
C17orf58 INSR RPGR MECOM KAT14 FBH1 CCDC158 AMN1 CTBS CAPS2 ABLIM1 CCDC171 TTL NRIP2 PCIF1 B3GAT1 LMBR1L SMARCA2 RDH16 CAB39L ATAD3C GOLGA8K SUDS3 FGF11 NPEPPS
